Organism: Homo sapiens
Source: miEAA, miRBase Seed family mature

microRNAs (2):
hsa-miR-128-1-5p hsa-miR-128-2-5p

microRNA set: GGGGCCG
